Gene list: Long Fingers
Species: Homo sapiens
Database: Harmonizome dataset DisGeNET Gene-Phenotype Associations
Description: The middle finger is more than 2 SD above the mean for newborns 27 to 41 weeks EGA or above the 97th centile for children from birth to 16 years of age AND the five digits retain their normal length proportions relative to each other (i.e., it is not the case that the middle finger is the only lengthened digit), or, Fingers that appear disproportionately long compared to the palm of the hand. (Human Phenotype Ontology, HP_0100807)
Link: https://www.disgenet.org/browser/0/1/0/C1858091
Set type: phenotype
Association: gene-phenotype associations curated from genetic association studies
Measurement: genetic association by data aggregation from genome-wide association and other genetic association studies

Genes (32):
- XYLT2 (xylosyltransferase 2)
- PUF60 (poly(U) binding splicing factor 60)
- NSDHL (NAD(P) dependent 3-beta-hydroxysteroid dehydrogenase NSDHL)
- YY1 (YY1 transcription factor)
- POLR3A (RNA polymerase III subunit A)
- DIMT1 (DIM1 rRNA methyltransferase and ribosome maturation factor)
- ALG3 (ALG3 alpha-1,3- mannosyltransferase)
- PYROXD1 (pyridine nucleotide-disulphide oxidoreductase domain 1)
- NFIX (nuclear factor I X)
- TMEM94 (transmembrane protein 94)
- KIF2A (kinesin family member 2A)
- GRIN2B (glutamate ionotropic receptor NMDA type subunit 2B)
- PMM2 (phosphomannomutase 2)
- SPEG (striated muscle enriched protein kinase)
- TTN (titin)
- GATAD2B (GATA zinc finger domain containing 2B)
- TBR1 (T-box brain transcription factor 1)
- EED (embryonic ectoderm development)
- MAP3K7 (mitogen-activated protein kinase kinase kinase 7)
- SMS (spermine synthase)
- COL11A1 (collagen type XI alpha 1 chain)
- EBP (EBP cholestenol delta-isomerase)
- BRAF (B-Raf proto-oncogene, serine/threonine kinase)
- BIN1 (bridging integrator 1)
- FLNA (filamin A)
- TBX4 (T-box transcription factor 4)
- PSMB8 (proteasome 20S subunit beta 8)
- UNC80 (unc-80 subunit of NALCN channel complex)
- RYR1 (ryanodine receptor 1)
- PLAA (phospholipase A2 activating protein)
- TWIST1 (twist family bHLH transcription factor 1)
- COL3A1 (collagen type III alpha 1 chain)
